Organism: Homo sapiens
Source: GTRD 20.06 (part 14 of 14)
Method: at least one ChIP-seq meta-cluster of the factor in the promoter, -1000 to +100 bp from the transcription start site

Bound genes, continued:
TMC4, TMC5, TMC5-AS1, TMC6, TMC7, TMC8, TMCC1, TMCC1-DT, TMCC2, TMCC3, TMCO1, TMCO2, TMCO4, TMCO5A, TMCO6, TMED1, TMED10, TMED2, TMED3, TMED4, TMED5, TMED6, TMED7, TMED7-TICAM2, TMED8,
TMED9, TMEFF1, TMEFF2, TMEM100, TMEM101, TMEM102, TMEM105, TMEM106A, TMEM106B, TMEM106C, TMEM107, TMEM108, TMEM109, TMEM109-DT, TMEM11, TMEM11-DT, TMEM114, TMEM115, TMEM116, TMEM117, TMEM119, TMEM120A, TMEM120B, TMEM121, TMEM121B,
TMEM123, TMEM123-DT, TMEM125, TMEM126A, TMEM126B, TMEM127, TMEM128, TMEM129, TMEM130, TMEM131, TMEM131L, TMEM132A, TMEM132B, TMEM132C, TMEM132D, TMEM132D-AS1, TMEM132E, TMEM132E-DT, TMEM134, TMEM135, TMEM138, TMEM139, TMEM140, TMEM141, TMEM143,
TMEM144, TMEM145, TMEM147, TMEM147-AS1, TMEM14A, TMEM14B, TMEM14B-DT, TMEM14C, TMEM14EP, TMEM150A, TMEM150B, TMEM150C, TMEM151A, TMEM151B, TMEM154, TMEM156, TMEM158, TMEM160, TMEM161A, TMEM161B, TMEM161B-DT, TMEM163, TMEM164, TMEM165, TMEM167A,
TMEM167B, TMEM167B-DT, TMEM168, TMEM169, TMEM17, TMEM170A, TMEM170B, TMEM171, TMEM175, TMEM176A, TMEM176B, TMEM177, TMEM178A, TMEM178B, TMEM179, TMEM179B, TMEM18, TMEM18-DT, TMEM181, TMEM182, TMEM183A, TMEM183AP1, TMEM183AP2, TMEM183AP4, TMEM183AP5,
TMEM183BP, TMEM184A, TMEM184B, TMEM184B-AS1, TMEM184C, TMEM185A, TMEM185B, TMEM186, TMEM187, TMEM190, TMEM191A, TMEM191B, TMEM191C, TMEM192, TMEM196, TMEM198, TMEM198B, TMEM200A, TMEM200B, TMEM200C, TMEM201, TMEM202, TMEM203, TMEM204, TMEM205,
TMEM207, TMEM208, TMEM209, TMEM210, TMEM212, TMEM213, TMEM214, TMEM215, TMEM216, TMEM217, TMEM218, TMEM219, TMEM220, TMEM220-AS1, TMEM221, TMEM222, TMEM223, TMEM225, TMEM225B, TMEM229A, TMEM229B, TMEM230, TMEM231, TMEM232, TMEM233,
TMEM234, TMEM235, TMEM236, TMEM237, TMEM238, TMEM238L, TMEM239, TMEM240, TMEM242, TMEM243, TMEM244, TMEM245, TMEM246-AS1, TMEM248, TMEM248P1, TMEM25, TMEM250, TMEM253, TMEM254, TMEM255A, TMEM255B, TMEM256, TMEM256P2, TMEM258, TMEM259,
TMEM26, TMEM26-AS1, TMEM260, TMEM263, TMEM263-DT, TMEM265, TMEM266, TMEM266-AS1, TMEM267, TMEM268, TMEM269, TMEM271, TMEM272, TMEM273, TMEM274P, TMEM275, TMEM277P, TMEM278, TMEM30A-DT, TMEM30CP, TMEM33, TMEM35B, TMEM37, TMEM38A, TMEM38B,
TMEM39A, TMEM39B, TMEM40, TMEM41A, TMEM41B, TMEM42, TMEM43, TMEM44, TMEM45A, TMEM45B, TMEM47, TMEM50A, TMEM50B, TMEM51, TMEM51-AS1, TMEM51-AS2, TMEM52, TMEM52B, TMEM53, TMEM54, TMEM59, TMEM59L, TMEM60, TMEM61, TMEM62,
TMEM63A, TMEM63B, TMEM63C, TMEM64, TMEM65, TMEM67, TMEM68, TMEM69, TMEM70, TMEM71, TMEM72, TMEM72-AS1, TMEM74, TMEM74B, TMEM78, TMEM79, TMEM80, TMEM82, TMEM86A, TMEM86B, TMEM87A, TMEM87B, TMEM88, TMEM89, TMEM8B,
TMEM9, TMEM91, TMEM92, TMEM92-AS1, TMEM94, TMEM95, TMEM97, TMEM97P1, TMEM98, TMEM9B, TMF1, TMIE, TMIGD1, TMIGD2, TMIGD3, TMLHE, TMOD1, TMOD2, TMOD3, TMOD4, TMPO, TMPO-AS1, TMPOP2, TMPPE, TMPRSS11A,
TMPRSS11CP, TMPRSS11D, TMPRSS11F, TMPRSS12, TMPRSS13, TMPRSS15, TMPRSS3, TMPRSS4, TMPRSS5, TMPRSS6, TMPRSS9, TMSB10, TMSB15B, TMSB4X, TMSB4XP4, TMT1A, TMT1B, TMTC1, TMTC2, TMTC3, TMTC4, TMUB1, TMUB2, TMX1, TMX2,
TMX2-CTNND1, TMX3, TMX4, TNC, TNF, TNFAIP1, TNFAIP2, TNFAIP3, TNFAIP6, TNFAIP8, TNFRSF10A, TNFRSF10A-DT, TNFRSF10B, TNFRSF10B-AS1, TNFRSF10C, TNFRSF10D, TNFRSF11A, TNFRSF11B, TNFRSF12A, TNFRSF13B, TNFRSF13C, TNFRSF14, TNFRSF17, TNFRSF18, TNFRSF19,
TNFRSF1A, TNFRSF1B, TNFRSF21, TNFRSF25, TNFRSF4, TNFRSF6B, TNFRSF8, TNFRSF9, TNFSF10, TNFSF11, TNFSF12, TNFSF12-TNFSF13, TNFSF13, TNFSF13B, TNFSF14, TNFSF15, TNFSF18, TNFSF4, TNFSF8, TNFSF9, TNIK, TNIP1, TNIP2, TNIP3, TNK1,
TNK2, TNKS, TNKS2, TNKS2-DT, TNN, TNNC1, TNNC2, TNNI1, TNNI2, TNNI3, TNNT1, TNNT2, TNNT3, TNP2, TNPO1, TNPO1P1, TNPO2, TNPO3, TNR, TNRC18, TNRC6A, TNRC6B, TNRC6C, TNRC6C-AS1, TNS1,
TNS1-AS1, TNS2, TNS2-AS1, TNS3, TNS4, TNXB, TOB1, TOB1-AS1, TOB2, TOE1, TOGARAM1, TOGARAM2, TOLLIP, TOLLIP-DT, TOM1, TOM1L1, TOM1L2, TOMM20, TOMM20L, TOMM20P2, TOMM22, TOMM22P4, TOMM34, TOMM40, TOMM40L,
TOMM40P4, TOMM5, TOMM6, TOMM7, TOMM70, TONSL, TOP1, TOP1MT, TOP2A, TOP2B, TOP3A, TOP3B, TOP6BL, TOPAZ1, TOPBP1, TOPORS, TOR1A, TOR1AIP1, TOR1AIP2, TOR1B, TOR2A, TOR3A, TOR4A, TOX, TOX-DT,
TOX2, TOX4, TP53, TP53AIP1, TP53BP1, TP53BP2, TP53I11, TP53I13, TP53I3, TP53INP1, TP53INP2, TP53RK, TP53TG1, TP53TG3GP, TP53TG5, TP63, TP73, TP73-AS2, TPBG, TPBGL, TPCN1, TPCN2, TPD52, TPD52L1, TPD52L2,
TPD52L3, TPGS1, TPGS2, TPH2, TPI1, TPI1P2, TPK1, TPM1, TPM2, TPM3, TPM3P9, TPM4, TPMT, TPO, TPP1, TPP2, TPPP, TPPP2, TPPP3, TPR, TPRA1, TPRG1, TPRG1L, TPRG1LP1, TPRKB,
TPRKBP2, TPRN, TPRXL, TPSB2, TPSD1, TPSG1, TPSP1, TPSP2, TPST1, TPST2, TPT1, TPT1P5, TPTE, TPTE2-AS1, TPTE2P7, TPTEP1, TPX2, TRA2A, TRA2B, TRABD, TRABD-AS1, TRABD2B, TRAC, TRADD, TRAF1,
TRAF2, TRAF3, TRAF3IP2, TRAF3IP2-AS1, TRAF3IP3, TRAF4, TRAF5, TRAF6, TRAF7, TRAFD1, TRAIP, TRAJ1, TRAJ10, TRAJ16, TRAJ17, TRAJ19, TRAJ2, TRAJ20, TRAJ23, TRAJ26, TRAJ27, TRAJ28, TRAJ29, TRAJ32, TRAJ37,
TRAJ4, TRAJ41, TRAJ42, TRAJ5, TRAJ52, TRAJ53, TRAJ54, TRAJ55, TRAJ56, TRAJ58, TRAJ59, TRAJ6, TRAJ60, TRAJ61, TRAJ7, TRAK1, TRAK2, TRAM1, TRAM1L1, TRAM2, TRAM2-AS1, TRANK1, TRAP1, TRAPPC1, TRAPPC10,
TRAPPC11, TRAPPC12, TRAPPC13, TRAPPC14, TRAPPC2, TRAPPC2B, TRAPPC2L, TRAPPC3, TRAPPC3L, TRAPPC4, TRAPPC5, TRAPPC6A, TRAPPC6B, TRAPPC8, TRAPPC9, TRAT1, TRAV10, TRAV12-1, TRAV12-2, TRAV12-3, TRAV13-1, TRAV13-2, TRAV14DV4, TRAV17, TRAV18,
TRAV19, TRAV20, TRAV21, TRAV22, TRAV23DV6, TRAV25, TRAV3, TRAV32, TRAV36DV7, TRAV38-1, TRAV38-2DV8, TRAV39, TRAV40, TRAV41, TRAV5, TRAV8-2, TRAV8-3, TRAV8-4, TRAV8-6, TRAV9-2, TRBC1, TRBC2, TRBD1, TRBJ1-1, TRBJ1-2,
TRBJ1-4, TRBJ1-5, TRBJ1-6, TRBJ2-1, TRBJ2-2, TRBJ2-2P, TRBJ2-3, TRBJ2-4, TRBJ2-5, TRBJ2-6, TRBJ2-7, TRBV10-3, TRBV11-3, TRBV12-1, TRBV12-2, TRBV13, TRBV14, TRBV15, TRBV16, TRBV19, TRBV2, TRBV20-1, TRBV20OR9-2, TRBV21OR9-2, TRBV23-1,
TRBV25-1, TRBV26OR9-2, TRBV27, TRBV28, TRBV29OR9-2, TRBV3-1, TRBV30, TRBV4-1, TRBV4-2, TRBV5-1, TRBV5-5, TRBV5-6, TRBV5-7, TRBV6-4, TRBV6-6, TRBV6-7, TRBV6-8, TRBV7-1, TRBV7-2, TRBV7-3, TRBV7-4, TRBV7-6, TRBV7-7, TRBV7-9, TRBV8-1,
TRBV9, TRBVB, TRCG1P, TRCR1, TRD-AS1, TRDD2, TRDD3, TRDJ1, TRDMT1, TRDV1, TRDV2, TREH, TREM1, TREM2, TREML1, TREML2, TREML4, TRERF1, TREX1, TREX2, TRG-AS1, TRGC1, TRGC2, TRGJP, TRGJP1,
TRGJP2, TRGV1, TRGV10, TRGV2, TRGV3, TRGV4, TRGV5, TRGV5P, TRGV7, TRGV8, TRGV9, TRGVB, TRH, TRHDE, TRIAP1, TRIB1, TRIB2, TRIB3, TRIL, TRIM10, TRIM11, TRIM11-AS1, TRIM13, TRIM14, TRIM15,
TRIM16, TRIM16L, TRIM17, TRIM2, TRIM21, TRIM22, TRIM23, TRIM24, TRIM25, TRIM26, TRIM26BP, TRIM27, TRIM28, TRIM29, TRIM3, TRIM31, TRIM32, TRIM33, TRIM34, TRIM35, TRIM36, TRIM37, TRIM38, TRIM39, TRIM4,
TRIM40, TRIM41, TRIM44, TRIM45, TRIM46, TRIM47, TRIM5, TRIM52, TRIM54, TRIM55, TRIM56, TRIM58, TRIM59, TRIM59-IFT80, TRIM6, TRIM6-TRIM34, TRIM60, TRIM61, TRIM62, TRIM63, TRIM65, TRIM66, TRIM67, TRIM67-AS1, TRIM68,
TRIM69, TRIM7, TRIM71, TRIM77BP, TRIM8, TRIM9, TRIML2, TRIO, TRIOBP, TRIP10, TRIP11, TRIP12, TRIP13, TRIP4, TRIP6, TRIQK, TRIR, TRIT1, TRMO, TRMT1, TRMT10A, TRMT10B, TRMT10BP1, TRMT10C, TRMT11,
TRMT112, TRMT112P2, TRMT13, TRMT1L, TRMT1P1, TRMT2A, TRMT2B, TRMT44, TRMT5, TRMT6, TRMT61A, TRMT61B, TRMT9B, TRMU, TRNAU1AP, TRNP1, TRNT1, TRO, TROAP, TROAP-AS1, TRPA1, TRPC1, TRPC2, TRPC3, TRPC4,
TRPC4AP, TRPC5, TRPC5OS, TRPC6, TRPC6P1, TRPC6P3, TRPC6P7, TRPC7, TRPC7-AS1, TRPM1, TRPM2, TRPM3, TRPM4, TRPM5, TRPM6, TRPM7, TRPM8, TRPS1, TRPT1, TRPV1, TRPV2, TRPV3, TRPV4, TRPV5, TRPV6,
TRRAP, TRUB1, TRUB2, TSACC, TSC1, TSC2, TSC22D1, TSC22D1-AS1, TSC22D2, TSC22D3, TSC22D4, TSEN15, TSEN2, TSEN34, TSEN54, TSFM, TSG101, TSGA10, TSGA10IP, TSGA13, TSHR, TSHZ1, TSHZ2, TSHZ3, TSKS,
TSKU, TSKU-AS1, TSLIG1, TSLIG2, TSLIG3B, TSLIG3C, TSLP, TSN, TSNARE1, TSNAX, TSNAX-DISC1, TSNAX-DT, TSNAXIP1, TSPAN1, TSPAN10, TSPAN11, TSPAN12, TSPAN13, TSPAN14, TSPAN15, TSPAN16, TSPAN17, TSPAN18, TSPAN18-AS1, TSPAN19,
TSPAN2, TSPAN3, TSPAN31, TSPAN32, TSPAN33, TSPAN4, TSPAN5, TSPAN6, TSPAN7, TSPAN8, TSPAN9, TSPAN9-IT1, TSPEAR, TSPEAR-AS1, TSPO, TSPOAP1, TSPOAP1-AS1, TSPY26P, TSPYL1, TSPYL2, TSPYL4, TSPYL5, TSPYL6, TSR1, TSR2,
TSR3, TSSC2, TSSC4, TSSK1B, TSSK2, TSSK3, TSSK4, TSSK5P, TSSK6, TST, TSTD1, TSTD2, TSTD3, TTBK1, TTBK2, TTC1, TTC12, TTC12-DT, TTC13, TTC14, TTC14-DT, TTC16, TTC17, TTC19, TTC21A,
TTC21B, TTC22, TTC23, TTC23-AS1, TTC23L, TTC23L-AS1, TTC24, TTC27, TTC28, TTC28-AS1, TTC29, TTC3, TTC31, TTC32, TTC33, TTC34, TTC36, TTC36-AS1, TTC38, TTC39A, TTC39A-AS1, TTC39B, TTC39C, TTC39C-AS1, TTC4,
TTC41P, TTC5, TTC6, TTC7A, TTC7B, TTC7B-AS1, TTC7B-AS2, TTC8, TTC9, TTC9-DT, TTC9B, TTC9C, TTF1, TTF2, TTI1, TTI2, TTK, TTL, TTLL1, TTLL10, TTLL10-AS1, TTLL11, TTLL11-IT1, TTLL12, TTLL13,
TTLL2, TTLL3, TTLL4, TTLL5, TTLL6, TTLL7, TTLL8, TTLL9, TTN, TTPA, TTPAL, TTR, TTTY14, TTTY15, TTYH1, TTYH2, TTYH3, TUB, TUBA1A, TUBA1B, TUBA1C, TUBA3D, TUBA3E, TUBA3FP, TUBA4A,
TUBA4B, TUBA8, TUBAP15, TUBAP2, TUBB, TUBB1, TUBB2A, TUBB2B, TUBB3, TUBB3P1, TUBB4A, TUBB4B, TUBB6, TUBB7P, TUBB8, TUBB8B, TUBB8P1, TUBB8P3, TUBB8P4, TUBB8P6, TUBB8P7, TUBBP6, TUBD1, TUBE1, TUBG1,
TUBG2, TUBGCP2, TUBGCP3, TUBGCP4, TUBGCP5, TUBGCP6, TUFM, TUFMP1, TUFT1, TUG1, TULP1, TULP2, TULP3, TULP4, TUNAR, TUSC1, TUSC2, TUSC3, TUT1, TUT4, TUT7, TVP23A, TVP23B, TVP23C, TVP23C-CDRT4,
TVP23CP1, TWF1, TWF2, TWF2-DT, TWIST1, TWIST2, TWNK, TWSG1, TWSG1-DT, TXK, TXLNA, TXLNB, TXLNG, TXLNGY, TXN, TXN2, TXNDC11, TXNDC12, TXNDC12-AS1, TXNDC15, TXNDC16, TXNDC17, TXNDC2, TXNDC5, TXNDC9,
TXNIP, TXNL1, TXNL4A, TXNL4B, TXNRD1, TXNRD1-AS1, TXNRD2, TXNRD3, TYK2, TYMP, TYMS, TYMSP2, TYRO3, TYROBP, TYRP1, TYSND1, TYW1, TYW1B, TYW2, TYW3, TYW5, TZMP1, U2AF1, U2AF1L4, U2AF2,
U2SURP, U2SURP-AS1, U3, U47924.1, U47924.2, U62317.1, U62317.2, U62631.1, U73169.1, U91324.1, U91328.3, UACA, UAP1, UAP1L1, UBA1, UBA2, UBA3, UBA5, UBA52, UBA6, UBA6-DT, UBA7, UBAC1, UBAC2, UBAC2-AS1,
UBALD1, UBALD2, UBAP1, UBAP1L, UBAP2, UBAP2L, UBASH3A, UBASH3B, UBB, UBBP4, UBC, UBE2A, UBE2B, UBE2C, UBE2CP2, UBE2D1, UBE2D2, UBE2D3, UBE2D4, UBE2DNL, UBE2E1, UBE2E2, UBE2E2-DT, UBE2E3, UBE2F,
UBE2F-SCLY, UBE2FP3, UBE2G1, UBE2G2, UBE2H, UBE2I, UBE2I-AS1, UBE2J1, UBE2J2, UBE2K, UBE2L3, UBE2L5, UBE2L6, UBE2M, UBE2N, UBE2O, UBE2Q1, UBE2Q1-AS1, UBE2Q2, UBE2Q2P1, UBE2Q2P13, UBE2Q2P2, UBE2Q2P6, UBE2Q2P7, UBE2QL1,
UBE2R2, UBE2R2-AS1, UBE2S, UBE2T, UBE2U, UBE2V1, UBE2V1P4, UBE2V1P6, UBE2V1P7, UBE2V2, UBE2V2P4, UBE2W, UBE2Z, UBE3A, UBE3B, UBE3C, UBE3D, UBE4A, UBE4B, UBFD1, UBIAD1, UBL3, UBL4A, UBL5, UBL7,
UBL7-DT, UBLCP1, UBN1, UBN2, UBOX5, UBOX5-AS1, UBP1, UBQLN1, UBQLN1-AS1, UBQLN2, UBQLN4, UBR1, UBR2, UBR3, UBR4, UBR5, UBR7, UBTD1, UBTD2, UBTF, UBXN1, UBXN10, UBXN10-AS1, UBXN11, UBXN2A,
UBXN2B, UBXN4, UBXN6, UBXN7, UBXN7-AS1, UBXN8, UCA1, UCHL1, UCHL1-DT, UCHL3, UCHL5, UCK1, UCK2, UCKL1, UCKL1-AS1, UCMA, UCN, UCN2, UCN3, UCP1, UCP2, UCP3, UEVLD, UFC1, UFD1,
UFD1-AS1, UFL1, UFM1, UFSP1, UFSP2, UGCG, UGDH, UGDH-AS1, UGGT1, UGGT2, UGP2, UGT1A1, UGT1A5, UGT1A6, UGT2A3, UGT2B26P, UGT2B7, UGT3A1, UGT3A2, UGT8, UHMK1, UHRF1, UHRF2, UICLM, UIMC1,
ULBP1, ULBP2, ULBP3, ULK1, ULK2, ULK3, ULK4, UMAD1, UMLILO, UMODL1, UMODL1-AS1, UMPS, UNC119, UNC119B, UNC13A, UNC13B, UNC13D, UNC45A, UNC45B, UNC50, UNC5A, UNC5B, UNC5B-AS1, UNC5C, UNC5CL,
UNC5D, UNC79, UNC80, UNC93A, UNC93B1, UNC93B5, UNC93B6, UNC93B8, UNCX, UNG, UNK, UNKL, UNKL-AS1, UPB1, UPF1, UPF2, UPF3A, UPF3B, UPK1A, UPK1B, UPK2, UPK3A, UPK3B, UPK3BP1, UPP1,
UPP2, UPRT, UQCC1, UQCC2, UQCC3, UQCC4, UQCC5, UQCC6, UQCR10, UQCR11, UQCRB, UQCRB-AS1, UQCRC1, UQCRC2, UQCRC2P1, UQCRFS1-DT, UQCRH, UQCRQ, URAHP, URB1, URB2, URGCP, URGCP-MRPS24, URI1, URM1,
UROC1, UROD, UROS, USB1, USE1, USF1, USF2, USF3, USH1C, USH1G, USH2A-AS2, USHBP1, USO1, USP1, USP10, USP11, USP12, USP13, USP14, USP15, USP16, USP17L18, USP17L24, USP18, USP19,
USP2, USP2-AS1, USP20, USP21, USP22, USP24, USP25, USP27X, USP27X-DT, USP28, USP29, USP3, USP3-AS1, USP30, USP31, USP32, USP33, USP34, USP34-DT, USP35, USP36, USP37, USP38, USP38-DT, USP39,
USP4, USP40, USP41P, USP42, USP43, USP44, USP45, USP46, USP46-DT, USP47, USP48, USP49, USP5, USP50, USP51, USP53, USP54, USP6, USP6NL, USP6NL-AS1, USP7, USP7-AS1, USP7P1, USP8, USP9X,
USPL1, UST, UTF1, UTP11, UTP14A, UTP15, UTP18, UTP20, UTP23, UTP25, UTP3, UTP4, UTP6, UTRN, UTS2, UTS2B, UTS2R, UTY, UVRAG, UVSSA, UXS1, UXT, UXT-AS1, VAC14, VAC14-AS1,
VAMP1, VAMP2, VAMP3, VAMP4, VAMP5, VAMP7, VAMP8, VANGL1, VANGL2, VAPA, VAPB, VARS1, VARS2, VASH1, VASH2, VASN, VASP, VAT1, VAT1L, Vault, Vault-3, VAV1, VAV2, VAV3, VAV3-AS1,
VAX1, VAX2, VBP1, VCAM1, VCAN, VCF1, VCF2, VCL, VCP, VCPIP1, VCPKMT, VDAC1, VDAC1P13, VDAC1P9, VDAC2, VDAC3, VDR, VEGFA, VEGFB, VEGFC, VENTX, VENTXP1, VEPH1, VESTAR, VEZF1,
VEZT, VGF, VGLL2, VGLL3, VGLL4, VHL, VHRT, VIL1, VILL, VIM, VIM-AS1, VINAC1P, VIPAS39, VIPR1, VIPR2, VIRMA, VIRMA-DT, VIT, VKORC1, VKORC1L1, VLDLR, VLDLR-AS1, VMA12, VMA21, VMA22,
VMAC, VMO1, VMP1, VN1R104P, VN1R11P, VN1R28P, VN1R32P, VN1R35P, VN1R38P, VN1R53P, VN1R76P, VN1R80P, VN1R83P, VN1R92P, VN1R93P, VNN1, VNN2, VNN3P, VOPP1, VPREB1, VPREB3, VPS11, VPS13A, VPS13A-AS1, VPS13B,
VPS13B-DT, VPS13C, VPS13D, VPS16, VPS18, VPS25, VPS26A, VPS26B, VPS26BP1, VPS26C, VPS28, VPS29, VPS33A, VPS33B, VPS33B-DT, VPS35, VPS35L, VPS36, VPS37A, VPS37B, VPS37C, VPS37D, VPS39, VPS41, VPS45,
VPS4A, VPS4B, VPS50, VPS51, VPS51P10, VPS51P11, VPS51P14, VPS51P18, VPS51P19, VPS51P4, VPS51P5, VPS52, VPS53, VPS54, VPS72, VPS8, VPS9D1, VPS9D1-AS1, VRK1, VRK2, VRK3, VRTN, VSIG1, VSIG10, VSIG10L,
VSIG2, VSIG4, VSIR, VSNL1, VSTM1, VSTM2A, VSTM2B, VSTM2B-DT, VSTM2L, VSTM4, VSTM5, VSX1, VTA1, VTCN1, VTI1A, VTI1B, VTN, VTRNA1-1, VTRNA1-2, VTRNA1-3, VTRNA2-1, VTRNA2-2P, VWA1, VWA2, VWA3A,
VWA3B, VWA5A, VWA5B1, VWA5B2, VWA7, VWA8, VWA8-AS1, VWC2, VWC2L, VWCE, VWDE, VWF, VXN, WAC, WAPL, WAPL-DT, WARS1, WARS2, WARS2-AS1, WAS, WASF1, WASF2, WASF3, WASH3P, WASH6P,
WASHC2A, WASHC2C, WASHC2FP, WASHC3, WASHC4, WASHC5, WASHC5-AS1, WASL, WASL-DT, WBP1, WBP11, WBP1LP1, WBP2, WBP2NL, WBP4, WDCP, WDFY1, WDFY2, WDFY3, WDFY3-AS2, WDFY4, WDHD1, WDPCP, WDR1, WDR11,
WDR11-DT, WDR12, WDR13, WDR17, WDR18, WDR19, WDR20, WDR24, WDR25, WDR26, WDR27, WDR3, WDR31, WDR33, WDR35, WDR35-DT, WDR36, WDR37, WDR38, WDR4, WDR41, WDR43, WDR44, WDR45, WDR45B,
WDR46, WDR47, WDR48, WDR49, WDR5, WDR53, WDR53P1, WDR54, WDR55, WDR59, WDR5B, WDR5B-DT, WDR6, WDR62, WDR64, WDR7, WDR7-OT1, WDR70, WDR70P1, WDR72, WDR73, WDR74, WDR75, WDR76, WDR77,
WDR81, WDR82, WDR83, WDR83OS, WDR86, WDR86-AS1, WDR87, WDR87BP, WDR88, WDR89, WDR90, WDR91, WDR93, WDR97, WDSUB1, WDTC1, WEE1, WEE2-AS1, WEE2P1, WFDC1, WFDC10A, WFDC10B, WFDC11, WFDC13, WFDC2,
WFDC21P, WFDC3, WFDC9, WFIKKN1, WFIKKN2, WFS1, WHAMM, WHAMMP4, WHR1, WHRN, WHSC1L2P, WIF1, WIPF1, WIPF1-AS1, WIPF2, WIPF3, WIPI1, WIPI2, WIZ, WLS, WNK1, WNK2, WNK3, WNK4, WNT1,
WNT10A, WNT10B, WNT11, WNT16, WNT2, WNT2B, WNT3, WNT4, WNT5A, WNT5A-AS1, WNT5B, WNT6, WNT7A, WNT7B, WNT9A, WNT9B, WRAP53, WRAP73, WRN, WRNIP1, WSB1, WSB2, WSCD1, WSCD2, WT1,
WT1-AS, WTAP, WTAPP1, WTIP, WWC1, WWC2, WWC2-AS1, WWC2-AS2, WWC3, WWOX, WWP1, WWP1-AS1, WWP2, WWTR1, WWTR1-AS1, XAB2, XAF1, XAGE5, XBP1, XCL1, XCR1, XDH, XIAP, XIAPP1, XIAPP3,
XIRP1, XIRP2, XIST, XK, XKR4, XKR4-AS1, XKR5, XKR6, XKR7, XKR8, XKR9, XKRX, XNDC1N, XPA, XPC, XPNPEP1, XPNPEP2, XPNPEP3, XPO1, XPO4, XPO5, XPO6, XPO7, XPOT, XPOTP1,
XPR1, XRCC1, XRCC2, XRCC3, XRCC4, XRCC5, XRCC6, XRN1, XRN2, XRRA1, XTBD1, XXYLT1, XXYLT1-AS1, XXYLT1-AS2, XYLB, XYLT1, XYLT2, YAE1, YAE1-DT, YAF2, YAP1, YAP1-DT, YAP1P1, YARS1, YARS2,
YBEY, YBX1, YBX1P4, YBX1P7, YBX2, YBX3, YDJC, YEATS2, YEATS4, YES1, YIF1A, YIF1B, YIPF1, YIPF2, YIPF3, YIPF4, YIPF5, YIPF6, YIPF7, YJEFN3, YJU2, YJU2B, YKT6, YLPM1, YME1L1,
YOD1, YPEL1, YPEL2, YPEL3, YPEL3-DT, YPEL4, YPEL5, YPEL5P2, YRDC, YRDCP2, YTHDC1, YTHDC2, YTHDF1, YTHDF1P1, YTHDF2, YTHDF3, YWHAB, YWHAE, YWHAEP7, YWHAG, YWHAH, YWHAH-AS1, YWHAQ, YWHAQP5, YWHAZ,
YY1, YY1AP1, Y_RNA, Z69666.1, Z69720.1, Z82173.1, Z82185.1, Z82196.1, Z82214.1, Z82243.1, Z82244.2, Z82249.1, Z83851.1, Z83851.2, Z93241.1, Z93930.2, Z93930.3, Z94721.1, Z95114.1, Z95114.4, Z96074.1, Z97192.1, Z97192.3, Z97198.1, Z97200.1,
Z97205.1, Z97205.2, Z97652.1, Z97653.1, Z97989.1, Z98749.1, Z98752.1, Z98752.4, Z98884.1, Z98885.3, Z98949.3, Z99572.1, Z99758.1, Z99774.1, Z99916.3, Z99943.1, ZACN, ZAP70, ZAR1, ZAR1L, ZBBX, ZBED1, ZBED11, ZBED2, ZBED3,
ZBED3-AS1, ZBED4, ZBED5, ZBED5-AS1, ZBED6, ZBED8, ZBED8L, ZBP1, ZBTB1, ZBTB10, ZBTB11, ZBTB11-AS1, ZBTB12, ZBTB14, ZBTB16, ZBTB17, ZBTB18, ZBTB2, ZBTB20, ZBTB20-AS1, ZBTB20-AS4, ZBTB20-AS5, ZBTB21, ZBTB22, ZBTB24,
ZBTB24-DT, ZBTB25, ZBTB26, ZBTB3, ZBTB32, ZBTB33, ZBTB34, ZBTB35, ZBTB37, ZBTB38, ZBTB39, ZBTB4, ZBTB40, ZBTB41, ZBTB42, ZBTB43, ZBTB44, ZBTB44-DT, ZBTB45, ZBTB46, ZBTB47, ZBTB48, ZBTB49, ZBTB5, ZBTB6,
ZBTB7A, ZBTB7B, ZBTB7C, ZBTB7C-AS2, ZBTB8A, ZBTB8B, ZBTB9, ZC2HC1A, ZC2HC1C, ZC3H10, ZC3H11A, ZC3H11B, ZC3H12A, ZC3H12B, ZC3H12C, ZC3H12D, ZC3H13, ZC3H14, ZC3H15, ZC3H18, ZC3H3, ZC3H4, ZC3H6, ZC3H7A, ZC3H7B,
ZC3H8, ZC3HAV1, ZC3HAV1L, ZC3HC1, ZC4H2, ZCCHC10, ZCCHC10P1, ZCCHC12, ZCCHC13, ZCCHC14, ZCCHC17, ZCCHC18, ZCCHC2, ZCCHC24, ZCCHC4, ZCCHC7, ZCCHC8, ZCCHC9, ZCRB1, ZCWPW1, ZCWPW2, ZDBF2, ZDHHC1, ZDHHC11, ZDHHC11B,
ZDHHC12, ZDHHC13, ZDHHC14, ZDHHC15, ZDHHC16, ZDHHC17, ZDHHC18, ZDHHC19, ZDHHC1P1, ZDHHC2, ZDHHC20, ZDHHC20P1, ZDHHC20P2, ZDHHC21, ZDHHC22, ZDHHC23, ZDHHC24, ZDHHC3, ZDHHC4, ZDHHC5, ZDHHC6, ZDHHC7, ZDHHC8, ZDHHC8BP, ZDHHC9,
ZEB1, ZEB1-AS1, ZEB2, ZEB2-AS1, ZER1, ZFAND1, ZFAND2A, ZFAND2A-DT, ZFAND2B, ZFAND3, ZFAND3-DT, ZFAND4, ZFAND5, ZFAND6, ZFAS1, ZFAT, ZFAT-AS1, ZFC3H1, ZFHX2, ZFHX3, ZFHX3-AS1, ZFHX4, ZFHX4-AS1, ZFP1, ZFP14,
ZFP2, ZFP28, ZFP28-DT, ZFP3, ZFP3-DT, ZFP30, ZFP36, ZFP36L1, ZFP36L2, ZFP37, ZFP41, ZFP42, ZFP57, ZFP62, ZFP64, ZFP69, ZFP69B, ZFP82, ZFP90, ZFP91, ZFP91P1, ZFP92, ZFPL1, ZFPM1, ZFPM1-AS1,
ZFPM2, ZFR, ZFR2, ZFTA, ZFTRAF1, ZFX, ZFX-AS1, ZFY, ZFYVE1, ZFYVE16, ZFYVE19, ZFYVE21, ZFYVE26, ZFYVE27, ZFYVE28, ZFYVE9, ZG16B, ZGLP1, ZGPAT, ZGRF1, ZHX1, ZHX1-C8orf76, ZHX2, ZHX3, ZIC1,
ZIC2, ZIC3, ZIC4, ZIC5, ZIK1, ZIM2, ZIM2-AS1, ZKSCAN1, ZKSCAN2, ZKSCAN2-DT, ZKSCAN3, ZKSCAN4, ZKSCAN5, ZKSCAN7, ZKSCAN7P1, ZKSCAN8, ZKSCAN8P2, ZMAT1, ZMAT2, ZMAT3, ZMAT4, ZMAT5, ZMIZ1, ZMIZ1-AS1, ZMIZ2,
ZMPSTE24, ZMYM1, ZMYM2, ZMYM3, ZMYM4, ZMYM4-AS1, ZMYM5, ZMYM6, ZMYND10, ZMYND11, ZMYND12, ZMYND15, ZMYND19, ZMYND8, ZNF10, ZNF100, ZNF101, ZNF106, ZNF107, ZNF112, ZNF114, ZNF12, ZNF121, ZNF124, ZNF132,
ZNF133, ZNF134, ZNF135, ZNF136, ZNF138, ZNF14, ZNF140, ZNF141, ZNF142, ZNF143, ZNF143-AS1, ZNF146, ZNF148, ZNF154, ZNF155, ZNF16, ZNF160, ZNF165, ZNF169, ZNF17, ZNF174, ZNF175, ZNF177, ZNF18, ZNF180,
ZNF181, ZNF182, ZNF184, ZNF185, ZNF189, ZNF19, ZNF195, ZNF2, ZNF20, ZNF200, ZNF202, ZNF205, ZNF207, ZNF211, ZNF212, ZNF213, ZNF213-AS1, ZNF214, ZNF215, ZNF217, ZNF219, ZNF22, ZNF22-AS1, ZNF221, ZNF222,
ZNF223, ZNF224, ZNF225, ZNF225-AS1, ZNF226, ZNF227, ZNF229, ZNF23, ZNF230, ZNF230-DT, ZNF232, ZNF232-AS1, ZNF233, ZNF234, ZNF235, ZNF236, ZNF236-DT, ZNF239, ZNF24, ZNF248, ZNF25, ZNF25-DT, ZNF250, ZNF251, ZNF252P,
ZNF252P-AS1, ZNF253, ZNF254, ZNF256, ZNF257, ZNF26, ZNF260, ZNF263, ZNF264, ZNF266, ZNF267, ZNF268, ZNF271P, ZNF273, ZNF274, ZNF276, ZNF276-AS1, ZNF277, ZNF28, ZNF280A, ZNF280B, ZNF280C, ZNF280D, ZNF281, ZNF282,
ZNF283, ZNF284, ZNF285, ZNF286A, ZNF286B, ZNF287, ZNF292, ZNF295-AS1, ZNF296, ZNF3, ZNF30, ZNF300, ZNF300P1, ZNF302, ZNF304, ZNF311, ZNF316, ZNF317, ZNF318, ZNF319, ZNF32, ZNF320, ZNF321P, ZNF322, ZNF324,
ZNF324B, ZNF326, ZNF329, ZNF331, ZNF333, ZNF334, ZNF335, ZNF337, ZNF337-AS1, ZNF33A, ZNF33B, ZNF34, ZNF341, ZNF341-AS1, ZNF343, ZNF345, ZNF346, ZNF347, ZNF35, ZNF350, ZNF350-AS1, ZNF354A, ZNF354B, ZNF354C, ZNF358,
ZNF362, ZNF365, ZNF366, ZNF367, ZNF37A, ZNF37BP, ZNF382, ZNF383, ZNF384, ZNF385A, ZNF385B, ZNF385C, ZNF385D, ZNF391, ZNF394, ZNF395, ZNF396, ZNF397, ZNF398, ZNF407, ZNF407-AS1, ZNF408, ZNF41, ZNF410, ZNF414,
ZNF415, ZNF415P1, ZNF416, ZNF417, ZNF418, ZNF419, ZNF420, ZNF423, ZNF425, ZNF426, ZNF426-DT, ZNF428, ZNF429, ZNF43, ZNF430, ZNF431, ZNF432, ZNF433, ZNF433-AS1, ZNF436, ZNF436-AS1, ZNF438, ZNF439, ZNF44, ZNF440,
ZNF441, ZNF442, ZNF443, ZNF444, ZNF445, ZNF446, ZNF449, ZNF45, ZNF451, ZNF454, ZNF460, ZNF460-AS1, ZNF461, ZNF462, ZNF467, ZNF468, ZNF469, ZNF470, ZNF470-DT, ZNF471, ZNF473, ZNF473-AS1, ZNF473CR, ZNF474, ZNF474-AS1,
ZNF475, ZNF48, ZNF480, ZNF483, ZNF484, ZNF485, ZNF486, ZNF487, ZNF488, ZNF490, ZNF491, ZNF492, ZNF493, ZNF496, ZNF497, ZNF500, ZNF501, ZNF502, ZNF503, ZNF503-AS1, ZNF503-AS2, ZNF506, ZNF507, ZNF510, ZNF511,
ZNF511-PRAP1, ZNF512, ZNF512B, ZNF513, ZNF514, ZNF516, ZNF516-AS1, ZNF516-DT, ZNF517, ZNF518A, ZNF518B, ZNF519, ZNF521, ZNF524, ZNF525, ZNF526, ZNF527, ZNF528, ZNF528-AS1, ZNF529, ZNF529-AS1, ZNF530, ZNF532, ZNF534, ZNF536,
ZNF540, ZNF541, ZNF542P, ZNF543, ZNF544, ZNF546, ZNF547, ZNF548, ZNF549, ZNF550, ZNF551, ZNF552, ZNF554, ZNF555, ZNF556, ZNF557, ZNF558, ZNF559, ZNF559-ZNF177, ZNF560, ZNF561, ZNF561-AS1, ZNF562, ZNF563, ZNF564,
ZNF565, ZNF566, ZNF566-AS1, ZNF567, ZNF568, ZNF569, ZNF56P, ZNF57, ZNF570, ZNF571, ZNF571-AS1, ZNF572, ZNF573, ZNF574, ZNF575, ZNF576, ZNF577, ZNF578, ZNF579, ZNF580, ZNF581, ZNF582, ZNF582-DT, ZNF583, ZNF584,
ZNF585A, ZNF585B, ZNF586, ZNF587, ZNF587B, ZNF589, ZNF592, ZNF593, ZNF593OS, ZNF594, ZNF594-DT, ZNF595, ZNF596, ZNF597, ZNF598, ZNF599, ZNF600, ZNF603P, ZNF605, ZNF606, ZNF606-AS1, ZNF607, ZNF608, ZNF609, ZNF610,
ZNF611, ZNF613, ZNF614, ZNF615, ZNF616, ZNF618, ZNF619, ZNF620, ZNF621, ZNF622, ZNF623, ZNF624, ZNF625, ZNF626, ZNF627, ZNF628, ZNF629, ZNF630, ZNF638, ZNF639, ZNF641, ZNF644, ZNF646, ZNF649, ZNF649-AS1,
ZNF652, ZNF652-AS1, ZNF653, ZNF654, ZNF655, ZNF658, ZNF66, ZNF660, ZNF662, ZNF664, ZNF665, ZNF667, ZNF667-AS1, ZNF668, ZNF669, ZNF670, ZNF670-ZNF695, ZNF671, ZNF672, ZNF674, ZNF674-AS1, ZNF675, ZNF677, ZNF678, ZNF680,
ZNF681, ZNF682, ZNF683, ZNF684, ZNF687, ZNF687-AS1, ZNF688, ZNF689, ZNF69, ZNF691, ZNF691-DT, ZNF692, ZNF692-DT, ZNF695, ZNF696, ZNF697, ZNF699, ZNF7, ZNF70, ZNF700, ZNF701, ZNF702P, ZNF703, ZNF704, ZNF705A,
ZNF706, ZNF708, ZNF709, ZNF71, ZNF710, ZNF710-AS1, ZNF711, ZNF713, ZNF714, ZNF717, ZNF718, ZNF721, ZNF724, ZNF726, ZNF727, ZNF728, ZNF729, ZNF730, ZNF736, ZNF737, ZNF738, ZNF74, ZNF740, ZNF746, ZNF747,
ZNF747-DT, ZNF749, ZNF750, ZNF75A, ZNF75D, ZNF76, ZNF761, ZNF763, ZNF764, ZNF765, ZNF766, ZNF767P, ZNF768, ZNF77, ZNF770, ZNF771, ZNF772, ZNF773, ZNF774, ZNF775, ZNF775-AS1, ZNF776, ZNF777, ZNF778, ZNF778-DT,
ZNF780A, ZNF780B, ZNF781, ZNF782, ZNF783, ZNF784, ZNF785, ZNF786, ZNF787, ZNF789, ZNF79, ZNF790, ZNF790-AS1, ZNF791, ZNF792, ZNF793, ZNF793-AS1, ZNF799, ZNF8, ZNF8-DT, ZNF8-ERVK3-1, ZNF80, ZNF800, ZNF804A, ZNF804B,
ZNF805, ZNF808, ZNF81, ZNF813, ZNF814, ZNF816, ZNF816-ZNF321P, ZNF818P, ZNF821, ZNF823, ZNF826P, ZNF827, ZNF829, ZNF83, ZNF830, ZNF831, ZNF833P, ZNF835, ZNF836, ZNF837, ZNF839, ZNF84, ZNF84-DT, ZNF841, ZNF843,
ZNF844, ZNF845, ZNF85, ZNF850, ZNF850-DT, ZNF852, ZNF853, ZNF860, ZNF862, ZNF865, ZNF875, ZNF876P, ZNF878, ZNF879, ZNF880, ZNF888, ZNF890P, ZNF891, ZNF892, ZNF90, ZNF91, ZNF92, ZNF93, ZNF98, ZNF99,
ZNFX1, ZNG1A, ZNG1B, ZNG1E, ZNHIT1, ZNHIT2, ZNHIT3, ZNHIT6, ZNRD2, ZNRF1, ZNRF2, ZNRF3, ZNRF3-AS1, ZP1, ZP3, ZPBP, ZPBP2, ZPLD1, ZPLD2P, ZPR1, ZRANB2, ZRANB2-DT, ZRANB3, ZRSR2, ZSCAN1,
ZSCAN10, ZSCAN12, ZSCAN16, ZSCAN16-AS1, ZSCAN18, ZSCAN2, ZSCAN20, ZSCAN21, ZSCAN22, ZSCAN23, ZSCAN25, ZSCAN26, ZSCAN29, ZSCAN30, ZSCAN31, ZSCAN32, ZSCAN5A, ZSCAN5A-AS1, ZSCAN5B, ZSCAN5C, ZSCAN5DP, ZSCAN9, ZSWIM1, ZSWIM2, ZSWIM3,
ZSWIM4, ZSWIM5, ZSWIM6, ZSWIM7, ZSWIM8, ZSWIM9, ZUP1, ZW10, ZWILCH, ZWINT, ZXDA, ZXDC, ZYG11A, ZYG11B, ZYX, ZZEF1, ZZZ3

Factor: RUNX1 (RUNX family transcription factor 1)
